# retina microaneurysm

Organism: Mus musculus
Source: Mouse Genome Informatics, Mammalian Phenotype annotations of single-gene genotypes

focal dilation of arteriocapillary junctions in the retina

Genes whose perturbation gives this phenotype (3):
- Cbs (cystathionine beta-synthase): Cbs<tm1Unc>/Cbs<+> PMID:25016930
- Pomgnt1 (protein O-linked mannose beta 1,2-N-acetylglucosaminyltransferase): Pomgnt1<tm1Lex>/Pomgnt1<tm1Lex>
- Tspan12 (tetraspanin 12): Tspan12<tm1Wye>/Tspan12<tm1Wye> PMID:19837033

Identifier: MP:0010452
Synonyms: retinal microaneurysm
Parent terms: is a abnormal retina vasculature morphology; is a aneurysm
